Organism: Mus musculus
Source: Alliance of Genome Resources curated wild-type expression
Aspect: anatomical structure

Genes expressed here (2):
- Lyve1 (lymphatic vessel endothelial hyaluronan receptor 1): (TS28, immunohistochemistry) PMID:21705651
- Prox1 (prospero homeobox 1): (TS28, immunohistochemistry) PMID:21705651

Structure: lymph node endothelium
Identifier: EMAPA:35526
Parent terms: part of lymph node
